# negative regulation of hypoxia-inducible factor-1alpha signaling pathway

Organism: Macaca mulatta
Source: Gene Ontology annotations
Aspect: biological process
Evidence codes: IEA electronic annotation

Any process that stops, prevents or reduces the frequency, rate or extent of hypoxia-inducible factor-1alpha signaling pathway.

Genes annotated directly (1):
- EGLN1 (egl-9 family hypoxia inducible factor 1): involved in, IEA

Identifier: GO:1902072
Synonyms: down regulation of HIF1alpha pathway; down regulation of hypoxia-inducible factor-1alpha signaling pathway; down regulation of hypoxia-inducible factor-1alpha signalling pathway; down-regulation of HIF1alpha pathway; down-regulation of hypoxia-inducible factor-1alpha signaling pathway; down-regulation of hypoxia-inducible factor-1alpha signalling pathway
Parent terms: is a negative regulation of cellular response to hypoxia; is a regulation of hypoxia-inducible factor-1alpha signaling pathway; is a negative regulation of intracellular signal transduction
Regulates: negatively regulates hypoxia-inducible factor-1alpha signaling pathway
